# polycystic kidney disease 3

Organism: Saccharomyces cerevisiae S288C
Source: Alliance of Genome Resources disease annotations
Evidence codes: IEA electronic annotation

A autosomal dominant polycystic kidney disease that has material basis in autosomal dominant inheritance of mutation in the GANAB gene on chromosome 11q12.3.

Associated genes (1):
- ROT2 (glucan 1,3-alpha-glucosidase ROT2): implicated via orthology, IEA based on GANAB (Hsa)

Identifier: DOID:0110860
Synonyms: adult polycystic kidney disease, type 3; adult polycystic kidney disease, type III; APKD3; PKD3; polycystic kidney disease 3 with or without polycystic liver disease
Parent terms: is a autosomal dominant polycystic kidney disease
